Organism: Homo sapiens
Source: Enrichr library DGIdb Drug Targets 2024
Set type: protein targets of a drug or compound
Resource: https://dgidb.org/

Genes (34):
- ABCC1 (ATP binding cassette subfamily C member 1 (ABCC1 blood group))
- ACE (angiotensin I converting enzyme)
- ADM (adrenomedullin)
- AFP (alpha fetoprotein)
- AGTR1 (angiotensin II receptor type 1)
- AKR1C3 (aldo-keto reductase family 1 member C3)
- BDNF (brain derived neurotrophic factor)
- BIRC5 (baculoviral IAP repeat containing 5)
- CD86 (CD86 molecule)
- CYP1A2 (cytochrome P450 family 1 subfamily A member 2)
- CYP2C19 (cytochrome P450 family 2 subfamily C member 19)
- CYP2C9 (cytochrome P450 family 2 subfamily C member 9)
- CYP2D6 (cytochrome P450 family 2 subfamily D member 6 (gene/pseudogene))
- DDIT3 (DNA damage inducible transcript 3)
- ENO2 (enolase 2)
- FCGR3A (Fc gamma receptor IIIa)
- FCGR3B (Fc gamma receptor IIIb)
- FGF2 (fibroblast growth factor 2)
- FST (follistatin)
- GGT1 (gamma-glutamyltransferase 1)
- ITGB2 (integrin subunit beta 2)
- KCNE1 (potassium voltage-gated channel subfamily E regulatory subunit 1)
- KCNQ1 (potassium voltage-gated channel subfamily Q member 1)
- MYC (MYC proto-oncogene, bHLH transcription factor)
- NFE2L2 (NFE2 like bZIP transcription factor 2)
- PTGES (prostaglandin E synthase)
- PTGS1 (prostaglandin-endoperoxide synthase 1)
- PTGS2 (prostaglandin-endoperoxide synthase 2)
- SAG (S-antigen visual arrestin)
- SLC2A4 (solute carrier family 2 member 4)
- STAT6 (signal transducer and activator of transcription 6)
- TH (tyrosine hydroxylase)
- TRPV1 (transient receptor potential cation channel subfamily V member 1)
- TYMS (thymidylate synthetase)

Set: INDOMETHACIN
